# sodium:phosphate symporter activity

Organism: Gallus gallus
Source: Gene Ontology annotations
Aspect: molecular function
Evidence codes: IBA biological aspect of ancestor; IEA electronic annotation

Enables the transfer of a solute or solutes from one side of a membrane to the other according to the reaction: Na+(out) + phosphate(out) = Na+(in) + phosphate(in).

Genes annotated directly (5):
- SLC17A8 (solute carrier family 17 member 8): enables, IEA
- SLC20A1 (solute carrier family 20 member 1): enables, IBA; IEA
- SLC20A2 (solute carrier family 20 member 2): enables, IBA; IEA
- SLC34A1 (solute carrier family 34 member 1): enables, IEA; IBA
- SLC34A2 (solute carrier family 34 member 2): enables, IEA; IBA

Identifier: GO:0005436
Synonyms: sodium/phosphate symporter activity
Parent terms: is a phosphate transmembrane transporter activity; is a solute:sodium symporter activity
